Organism: Gallus gallus
Source: Gene Ontology annotations
Aspect: cellular component
Evidence codes: IEA electronic annotation

Genes annotated directly (2):
- EEA1: is active in, IEA
- SNX27 (sorting nexin family member 27): is active in, IEA

GO term: postsynaptic early endosome
An early endosome of the postsynapse. It acts as the major sorting station on the endocytic pathway, targeting neurotransmitter receptors for degregation or recycling.
Identifier: GO:0098842
Parent terms: is a early endosome; is a postsynaptic endosome
